Gene set: leaf (part 1 of 2)
Species: Homo sapiens
Database: Harmonizome dataset TISSUES Text-mining Tissue Protein Expression Evidence Scores
Description: A lateral outgrowth from a plant stem that is typically a flattened expanded variably shaped greenish organ, constitutes a unit of the foliage, and functions primarily in food manufacture by photosynthesis. (BRENDA Tissue and Enzyme Source Ontology, BTO_0000713)
Set type: tissue
Association: protein-tissue associations from automated text-mining of biomedical literature
Measurement: association by text-mining

Genes (3439):
PCK2, PCK1, KLK3, GUSB, ALB, MGAM, INS, AFP, SPX, CAT, APOLD1, PLAT, HAO2, HAO1, ALPG, ALPL, ALPP, MDH1, MDH2, AMACR, CD4, GLUL, SOD2, F2, PPP3R1,
SP6, GLDC, SKAP2, ACP3, GOT1, DECR1, ERBB2, GOT2, CD68, NDUFB8, DNAH8, KRT7, CD34, FN1, VIM, SMUG1, GFAP, PGR, MYB, LSM4, PCNA, BOLL, ENO2, GGT1, AGPS,
ESR1, TGFB1, MMP9, ACE, EGFR, TNF, GCG, IL1B, PYGL, PYGM, PYGB, SST, TARS1, NOTCH1, ICAM1, TP53, SYP, TG, GSR, FTH1, FTL, MBP, TF, IDH2, CALCA,
TRIM37, PKM, GLB1, APOE, F8, IRF6, PAPSS1, RICTOR, PPAN, APP, MMP2, CD79A, EDA, TSPO, CHGA, ME1, FBP1, LARS1, HBA2, CBS, G6PD, ACRV1, HFE, NES, LYZ,
AQP4, SP9, ZNF135, KRT5, LOX, IL6, MANBA, MMP12, AIF1, KRT19, TH, HBA1, AXIN2, IVD, UGP2, LRP5, IGF1, SRMS, GGT2P, PPY, PDPN, GSTA4, NPY, GSTA3, MOG,
GSTA2, PFKM, GSTA1, NCKAP1, KLK15, TMPRSS2, CRP, ATN1, GAPDH, GJB6, KRAS, FUS, PRODH, DNTT, PTH, NCAM1, VCAM1, CCL2, NRAS, GPC3, FGF2, ITGA2, PPP1R17, HK1, ATP12A,
MAP9, MNX1, PKLR, ATP4A, ITM2B, TAC1, CASP3, ME2, CS, TIMP1, STK10, TNC, LAP3, KRT20, CD44, RBFOX3, MPO, PAOX, REN, TTR, IFNB1, CCM2, ME3, ALK, POMC,
HRAS, NSA2, TXN, TERF1, HPGDS, F3, ASNS, ACHE, HLA-B, GAST, G6PC1, PGRMC1, EFS, CD6, OCLN, CST7, NPS, VWF, IDH1, CSN1S1, PRRC2A, MATK, DCX, EMG1, EPGN,
RDH11, PGP, DCN, IL2, BCHE, ITGAM, GPR152, PSEN1, RNASEH2A, SPINK1, PRSS1, GSTP1, DCXR, NAA15, CLDN5, MMD, VEGFA, NLRX1, RBBP9, CP, CXCL10, CDH1, PTGDS, ALG11, HMOX1,
MRS2, EDN1, CX3CR1, CXCL12, FOS, DBH, ETFA, DNAJC22, SLC25A1, NGF, LGALS3, KNG1, MVB12A, LRBA, CALM1, PTPRC, SPEG, KRT8, LEP, AR, CD163, TFRC, IGSF9, CYP2B6, HSPA4,
AQP1, MMP7, MMP1, CCL3, NDUFAB1, CALM3, CALM2, CDKN2A, COL18A1, TJP1, TAP1, VIP, GAL, PTGS2, SLC25A16, ATP11A, PLG, ABCB1, DPP4, CXCR3, PPARGC1B, PPA1, ARPP21, PTGDR, MIB1,
PROM1, ADH1A, GDNF, LAX1, ALDH18A1, PGK1, EDNRA, COCH, CTSB, BDNF, FLNA, SEC24B, ITGA4, CXCL2, SLC6A12, SLC6A16, GPX5, NT5E, GPX4, GPI, THY1, AGXT, GPX1, SERPINC1, HMGA1,
HAMP, SLC6A13, NPEPPS, CXCL9, PGD, FNTA, MTR, SS18L1, MB, S100A9, SFTPD, BFSP2, SELP, LGMN, SLC2A1, PRF1, SLC6A9, INF2, IL1A, UGDH, SCP2, HGS, YME1L1, COMT, NOS3,
MUC5B, B2M, LSR, AKT1, SLC6A5, PLVAP, DMBX1, BLOC1S6, CTSD, DSC1, EML4, CCR2, SPP1, FASLG, TIMP2, AOX1, BAX, OLIG2, CTSA, AMT, CCN2, TLR4, IL10, NTS, HPR,
CST3, ADH5, FGF7, B3GAT1, GFER, PER1, NLRP2, FH, NKX2-1, SCGB1A1, MKI67, KCNK6, CTSC, KLHL27, CD86, MTHFD1L, KRIT1, PDGFB, PSAT1, FLT1, CILK1, CASD1, IFNA1, SLC6A18, GNRH1,
ZBTB25, LTF, CUTC, PDSS1, ASL, ACTB, ACTG1, KDELR1, PPP1R12A, PTPRM, FGF1, SLC12A3, KIR2DL3, FBL, JUN, GLUD1, PRTN3, FBLL1, SHMT2, GGPS1, HSPD1, SLK, ACO1, TP63, GLRX,
TMSB15A, SFTPB, PSMB4, CELA3B, HBE1, HAS1, FLNC, NF1, GZMB, SLC40A1, NID1, SLC6A17, PRNP, CHRM3, CPQ, SLC49A4, SELE, EEF1A1, TEF, MPIG6B, PIK3C2A, CCL4, LDLR, LGALS1, PEG10,
GJA1, TGM1, VCAN, TYR, GRP, AMD1, OR10K1, LGALS4, EFNA5, FOXL2, CELA1, CARD17P, LPCAT3, GML, INA, SFTPC, BRD1, SPTBN1, CALB2, CD82, S100B, WDR53, ACO2, CCR5, GLUD2,
SRY, NLRC4, MLST8, IGFBP3, GNL1, PPCS, PLA2G1B, MGAT4C, MAPT, TAT, EXPH5, GCM2, CXCL1, PNMA2, CTRC, DSG1, GPT2, ACAN, SLC6A20, SERPINA4, FDPS, CSF2, NADK, UBA52, OR4F29,
CCK, MMP3, PLAU, IL2RA, MRM1, LAMB2, CX3CL1, CLU, POLI, KRT14, MUC1, AGO1, F9, EEF1A1P6, PIGY, TCERG1, MRC1, ALLC, RPS16, FBLN2, FSCN1, MTSS1, POR, ORM2, MAP2,
MMP14, KIR2DL1, TXLNG, MON1A, RNASE3, ABRA, ACAA1, MACF1, WNT10A, SIX2, ACAT1, GLYCTK, ADGRV1, MEOX2, HOPX, WDFY2, FOXP3, DSG3, ENTPD5, FDFT1, PRL, GCK, CDIPT, IVL, CPN1,
EWSR1, KRT18, SLC5A4, MLANA, WT1, HP, CWC15, THBD, ISYNA1, SHMT1, TLR2, DGAT1, AOC3, SERPINA1, LBR, CCND1, MLX, ESAM, GSX1, MBD1, MED20, PRAMEF12, FES, ABCA3, OXSM,
BCR, CYP1A1, CYP20A1, GBA1, PI3, PPIG, RB1, TRPC4AP, HCCS, MME, SOX9, DMRTA1, PTGS1, HLA-C, SPARC, SETD2, SERPINB1, GLA, TMEM204, PPARG, MBTPS1, ACSL1, MKS1, NPTXR, ZDHHC22,
IL1R1, SLC6A14, PTOV1, DUSP11, SDF2, PTH1R, MET, SORD, CLDN1, TRH, ELN, ATP8A1, PDCD10, NDUFS7, ARPC2, BRCA1, SCHIP1, CLDN7, CYP4F22, OR10T2, MYD88, ADA, AFF2, SMOX, CAMP,
SUCLG2, CAND2, ENTPD8, SAG, EPCAM, SLC15A4, PNP, ACKR1, GH1, IGF2, PGAM2, SRM, BCKDHA, OPA3, LY75, CD38, FOLH1, RAB17, STPG1, SELL, ELANE, ADH4, PAH, CAV1, HHAT,
WDR20, APOB, LCK, ACSS2, PRKCSH, CXCL8, PROS1, SMAD4, MMP13, NPPA, SEBOX, PSORS1C2, TPI1, TP53INP1, PPOX, PRAMEF20, RPS19, DAND5, CTNNB1, MRPS7, SECISBP2, PDGFRA, PGAM1, TAF9, CCNK,
PER2, BBX, GPANK1, NAA10, BMP2, ENGASE, LXN, CA6, CD40, TBL3, PRLR, FGFR2, IL4, BPGM, KMT2A, USF2, ANKRD11, CTU2, CASK, SLC25A3, EXTL3, BCAN, PIGG, GREM2, CD99,
NCAN, SERPINE1, CD5, SETD1A, ENO1, ENTPD1, NOTUM, ETV1, HIF1A, ABCC3, CRYZ, GAGE12F, SRC, TNFSF13B, ARG1, PYCR1, HEXA, HMGCR, KRT10, CALR, ABCB4, LSS, PRB3, CADM1, HMGA2,
PIF1, PNLIP, MPV17, MDN1, ACAT2, LIM2, IDE, CASP8, SDCBP, PRB1, RGMB, TADA3, TPO, CA2, SCN10A, TXNL4B, GPT, HSP90AA1, STING1, CFAP74, CCL21, NFXL1, RNASE1, PYY, FLG,
CRYGD, OPRK1, NOS2, INVS, TFR2, BTNL2, CINP, ENTPD3, NME2, MN1, ESR2, CYP2E1, SMAD2, SLC26A2, DCD, TFAP2A, UMPS, PDPR, TRIAP1, ARG2, CA10, FBXL20, CA8, MAP4, OTC,
NOTCH3, TNFRSF1A, OAT, WFDC13, SLC6A15, SLCO1B3, HMGB1, PER3, TREH, F5, DHPS, CD19, MPG, ODC1, HLA-DRA, TFF3, PRDX5, CD69, CCL5, MVK, BGN, PC, SPAG1, CSTA, ZNF318,
SEPTIN2, CCR7, VPS72, RNF6, CIRBP, HBB, SARNP, XPOT, ABCG2, LYVE1, HLA-E, CA9, SSR1, HJV, OPRPN, SERPINF2, TCHH, IFNA2, ANO1, NOC2L, GP5, SLC25A20, SRI, CXCR2, EIF5A,
C5AR1, SLC6A7, KDR, UROD, GALP, HAND2, PTEN, COPS8, BRCA2, VCL, LALBA, ENTPD4, MTERF1, SLC5A7, PFN2, PCSK7, SIX1, IL1RN, AURKAIP1, XDH, PSORS1C1, DICER1, DNM2, COL4A1, DGAT2L6,
MID2, GOT1L1, CYB5A, RBM27, RAB1A, ZFYVE1, PGF, FLVCR2, ACAA2, OR3A2, H4C3, H4C2, H4C1, H4C6, H4C5, H4C4, H4C12, H4C11, H4C9, H4C8, H4C15, H4C14, SLC6A1, MAFF, PROP1,
CD59, H4C13, CDK5R1, H4C16, KRT34, POC1A, MS4A2, CA3, OLAH, RUNX1T1, BACE1, CA1, TMEM190, WRNIP1, SLC6A6, CHAT, PRKAR1A, SLAMF9, GSTM1, LPL, AASS, FASN, RHO, AVP, RPS3A,
NBPF10, EZH2, ALAD, BSG, SLC6A11, SELENOM, NOTCH4, RHOA, MAB21L1, NRP1, PRDM11, TSC2, MED25, MCM8, NFX1, CAPN1, CR2, AMELY, PROX1, TMEM154, TMEM216, AGER, LIPT1, TSKU, ENPEP,
SLC45A2, HBD, DNA2, MMP8, NAAA, SMAD7, WIPF2, POLR3B, DMD, KIN, OR10J5, CA4, PYM1, CFTR, PAX6, UGT1A9, MGP, AKR7A2, F7, UGT1A1, LRP4, CLCN1, CSH2, INPP1, STAB2,
BGLAP, ZFYVE19, XPNPEP1, CTSL, SLC16A8, ASGR2, CDX2, FECH, SERPINB3, ABAT, C3, ACP7, STK16, PAX2, PDYN, CLDN3, CA5B, MYLK, SMPD1, ITGAL, RNASE10, PTPRZ1, ASIC5, HTRA1, HAPLN2,
LIG3, MCOLN1, BCL2, SLC6A8, HEXD, BDH1, COL1A2, FABP3, ESCO2, ARHGDIA, CYCS, TUBB, ASGR1, UBAC1, NEGR1, MORF4, PFN1, DYNC1I2, LATS1, ADM, EPHB4, UGT1A7, CALD1, VEGFC, DDX21,
ATP13A3, NEDD8, TGFB2, SPSB1, ANXA3, IFNG, UGT1A10, ADH1B, UGT1A8, UGT1A5, COASY, EPHA4, IL17A, CD55, BTF3, KRT75, SERPINB6, UGT1A4, PIP, ANGPT1, PANX1, CDSN, CD40LG, BDKRB2, MAEA,
SIAE, NBPF8, NDUFS4, CSN2, RAG2, TRIM29, TUB, SEMA5A, GCFC2, NOG, NME1-NME2, CSH1, PLAUR, FABP9, MBNL1, IDS, C6orf15, ATP5PO, TYMS, RPP14, LIPC, GOLPH3, TMEM51, LIPK, FLAD1,
AHR, LST1, NACAD, SLC7A4, PPT1, HLX, ODAD2, LIF, CYP2D7, EIF3M, CD80, PRDX6, NETO2, MARK4, ABI3, ADCYAP1, LUM, PLD5, CCL20, ACACB, STC2, CHRM5, UBE2C, GSDMA, KRT6A,
EFNB2, FER, CXCL11, NDC1, NR3C1, FA2H, LCAT, SLC16A7, UST, IFI44L, AMELX, SSR2, PFDN2, TACC3, AQP9, DAXX, CYP2D6, USP18, FSCN3, MKKS, NKIRAS1, TLR3, H3-7, RETNLB, ALDH6A1,
GJB1, HPSE2, NPR1, MMP15, CACNB4, AMN1, FRMD6, CXCL16, CCL19, SNRK, PHB2, TPT1, ECD, SLCO1B1, BCL2L1, H3-3B, H3-3A, PAF1, MLN, ABCC1, FBLIM1, IMPACT, HEXB, MTOR, CASP9,
TNFRSF12A, RPL22, FSCN2, SLC6A19, TUBA3D, CLEC17A, SEPTIN1, IREB2, CLEC2A, ANGPT2, IGLV3-9, IGLL5, HPGD, PPP6R1, MAP4K5, PMVK, PTGES, IFNL3, MUC2, PTHLH, IL13, TNFRSF11A, SNRPD1, HLA-A, HMX1,
HAND1, SERPINE2, LCN2, SLC10A3, TERF2, SAMHD1, EXOC7, FOXH1, ANKRD22, ENG, GAGE12I, SCARB1, WAPL, POLR2A, CLDN22, TOP1, PPBP, SCRT1, CSTL1, HMGB2, TECR, AP1M2, SHC4, HES2, CNGB1,
HSD3B1, DDB1, SLC71A2, COL3A1, HGF, TBP, TUBA3C, CYP2A6, REXO1L1P, IGHV3-30, IARS1, OGDH, ASPRV1, PTX4, CMA1, GSTM2, ARAF, F12, PIDD1, CYP7A1, PARP1, NYNRIN, ROS1, ASMT, CCL11,
GJB2, MSMB, DAG1, ARF4, SLC10A2, CHL1, CD24, TKT, NAIP, ZNF830, ATP7A, RPIA, AP2M1, STC1, PITPNM1, ILF3, DKKL1, EPO, PIN4, PCLAF, MYCN, ZHX2, MRI1, CYGB, GPR162,
TGFBR2, SGSH, NIPAL4, FCN3, PANX3, EIF3E, YJU2B, TNPO2, C1orf174, EMX1, PPP1R14A, BZW1, LINS1, FAU, TRMT1, NHS, FAR1, ESYT1, CAD, ASB2, PAX7, SPOCK1, TRIM25, GLE1, EQTN,
UBE2D4, DSG2, UXS1, SLC30A1, UBE2E1, HVCN1, UBE2T, AKIP1, HTATIP2, UBE2E3, DSC3, JUP, DUSP12, SUB1, MYOG, PFN4, TUBA1C, ATP6V0A1, DET1, PAPSS2, PLS1, ZNF346, RBMS2, GAA, MYOD1,
PLAC8, TBCD, ATAD2, TUBA1A, ASPG, SLC30A5, DUSP8, UBE2G2, GAPDHS, MAPK6, UBE2L3, GSX2, PKP2, ACACA, IDI1, UBE2I, EXT1, SPHK1, RNASET2, GMPR, DSP, HSPE1, EIF4A2, COLQ, UNK,
LEFTY1, KRT1, ABCC11, DBI, PPME1, TCF19, UBE2A, APLF, CCHCR1, CDH2, GANAB, SARM1, IRX2-DT, PTBP1, FBP2, FAM107A, GSS, AKNA, MUSTN1, FLG2, POLR3GL, EN1, NLRC3, NR1D1, RAPGEF5,
ACSM3, EDIL3, LEFTY2, GIPC1, MAP2K4, ZNF335, FDXR, CGA, C1D, RPL32, HIP1, SLN, SCN2A, CPM, PIGP, ROM1, POLE, PRKN, USP9X, POLN, MIB2, PHLPP1, BIN2, HRNR, CDH4,
SDSL, EXOC6B, GANC, DCTN2, TMEM11, RHOC, SAE1, CD36, TNP2, HBG2, ALOX12B, BIN3, CYP26A1, ACOT13, SDHAF3, CLMP, MAP3K5, TPK1, THUMPD1, NR1H3, SYPL1, CLPP, CTRL, NSUN2, LYST,
PRPF40B, TTN, PLN, ENDOU, SEC13, XPC, H3C6, ZNF174, PKP1, DNAJB6, NPPB, HIVEP2, H3C3, H3C10, ELP4, GNA12, ADGRE1, SCARB2, H3C1, RPL21, ELP1, MYEF2, WFDC5, ATG10, MARCHF7,
RGS2, PRKCZ, ABO, GATA4, RPL9, SP3, SKAP1, RACK1, CBY1, SLC35B4, XYLB, HLA-DRB5, MYH6, RPL29, WFDC12, PLEKHB1, PELO, TIMM17A, ERH, RYR2, BBS2, DSC2, TNNT2, PLCH2, ELF2,
ARF5, LOXL3, RPE, NSMCE2, UGT8, CYFIP1, SIGLEC10, CHST8, OPN1LW, OPN1MW2, RPL13, TAGAP, SUN1, OPN1MW, RYR1, ZNF675, BBOX1, FADS3, NGLY1, TNNI3, SIX3, SLC27A1, LOXL4, SDHAF2, RIPK4,
IK, CHORDC1, ECM2, ZBTB17, MEF2C, PPP3R2, EEA1, SCD, TXK, LMNA, GRIK2, ABCC8, DES, INTU, ATP2A2, TCTA, LORICRIN, SLC8A1, RPS7, TUBE1, GCDH, CD2, SLC2A5, PCBP4, RAB23,
ACOT7, FMN1, CHMP2A, COPB1, TRIM46, ATP5MC2, BAZ2A, EIF5A2, ATP5MC1, CAV3, STAT3, COG8, TST, PNMA1, TPCN2, NALF2, SIX6, CASQ2, NASP, SHROOM2, ARHGAP6, TMBIM6, UGGT1, CFAP410, MEF2A,
AURKB, SHH, ID1, FZR1, TMEM131, ATP5MC3, FKBP1A, AGL, YWHAB, TOM1, SEC23A, PHF1, XIRP2, MYL2, GFPT2, NGFR, CTF1, CASQ1, OLR1, HSPA8, KCNA5, TOMM20, CAMKK2, SLC16A5, RAB28,
KLK1, WWOX, KIF22, SCN5A, AMY1C, AMY1B, AMY1A, TGM2, KCNJ2, ZKSCAN7, MIPEP, GLG1, MYLIP, TPM1, SIX5, RHOV, UAP1, MUSK, ADRB1, KCNQ1, PRM1, KRT2, ADCY2, EGLN2, EMD,
HCN4, BDH2, ELP2, FBXO32, TAS1R2, BMP4, KRT37, GALM, CCT2, KCNJ11, MYF5, ELK3, SRF, CCT5, KAT6A, CD9, PTP4A3, SIK1, MAP2K3, CR1, GJA5, TBX5, SLC16A6, ATAD3C, HDAC5,
SLC35A2, LDB3, GJC1, SLC35E2B, EEF2, PRKACB, GLRA2, SIX4, CIAPIN1, NKX2-5, BAK1, SMR3B, TFAM, SDF4, LINC00207, MAPRE1, MEF2D, CELA2A, ANXA6, MAN2A1, FDX1, RFK, ST7, DVL1, NAGK,
SND1, ADRB2, TMSB4X, NUDC, BLVRA, AKR1D1, TUBGCP4, OGA, MYCL, CCL24, CPA2, KCNE1, JPH2, LIN9, LRRC38, DCK, ACTC1, SYNRG, NFAT5, ELOVL5, ARHGEF16, MYF6, SOS1, TGFB3, CHMP4C,
BCO1, NME3, NME4, CER1, CREB3L2, IRS1, PIGB, HCN2, MYBPC3, KCNA4, OGT, GLO1, RORA, MAB21L2, CYP4A22, COX5B, SUGP1, PIN1, MYBPC1, CFI, AGK, PCP4, SCAMP2, KCNMA1, CA12,
SOS2, MAT1A, NDUFA1, DNAJC15, TMPO, AIPL1, NUDT3, ARHGEF1, INSR, KCNH2, FBXO7, GALK1, RABAC1, HDAC4, MNT, KCNJ5, CASR, TRDN, SYNCRIP, MYOCD, XPR1, AJAP1, FEN1, KCNJ12, CRYAB,
CSRP3, CDK9, HK2, ATIC, VARS1, GALE, NSL1, DNAJC6, LRPAP1, PHC2, HSP90B1, OSTM1, CEP104, KCNC1, VPS52, UCHL3, KCNJ8, RPS3, GLRX2, TBX18, LTB, HSPB8, DNAI1, CAMK2B, SCN3A,
KHK, NFATC3, PIK3CA, PLEK, MAPK14, MTCH2, CAMK2G, TMPRSS15, PRSS12, ACTA1, ANXA5, AGTR1, CNTN2, PLAGL2, NFKBIA, GCNT4, CACNA1S, PGC, SNRPA1, SGCD, HDAC9, SMCP, ANKRD1, PPARA, GNAQ,
GDF6, FXYD1, AHCY, ETF1, ISL1, PRKD1, MSTN, RPS6KB1, KLK6, TPM3, SERPINB8, SIRT1, GSK3B, LOXL1, FOXRED1, MYOM2, PTPA, BNIP3, ACRBP, CD58, ANGPTL7, COL1A1, PGM2, A4GALT, CCND2,
NRG1, FEZF1, PARVA, ANXA11, MCAT, BCS1L, NPHS1, ANK2, KCNJ4, S100A1, UTRN, RCAN1, LACTB, FUT4, XIRP1, SI, EFNB1, CYP4A11, MYRF, QDPR, SOX2, OBSCN, AKAP13, TCF4, BAG1
